# epithelial to mesenchymal transition involved in endocardial cushion formation

Organism: Macaca mulatta
Source: Gene Ontology annotations
Aspect: biological process
Evidence codes: IEA electronic annotation

A transition where a cardiac epithelial cell loses apical/basolateral polarity, severs intercellular adhesive junctions, degrades basement membrane components and becomes a migratory mesenchymal cell that will contribute to the formation of the endocardial cushion.

Genes annotated directly: involved in, IEA (4):
ENG, NOTCH1, RBPJ, SNAI1

Identifier: GO:0003198
Parent terms: is a cardiac epithelial to mesenchymal transition; part of endocardial cushion formation
